normal rate of microtubule polymerization during vegetative growth
Schizosaccharomyces pombe, PomBase single-locus phenotype annotations

A cellular process phenotype observed in the vegetative growth phase of the life cycle in which the rate, or speed, of microtubule polymerization, i.e. the addition of tubulin dimers to a microtubule, is normal (i.e. indistinguishable from wild type).

Identifier: FYPO:0003225
Synonyms: normal microtubule polymerization rate; normal rate of microtubule polymerisation; normal rate of microtubule polymerisation during vegetative growth
Parent terms: is a normal microtubule cytoskeleton organization during vegetative growth; is a normal protein complex assembly during vegetative growth

Genes whose perturbation gives this phenotype (4):
- tea2 (kinesin family plus-end directed microtubule motor Tea2): tea2-T225N (amino_acid_mutation, Not assayed or wild type, microscopy) PMID:12894167; tea2delta (deletion, microscopy) PMID:12894167
- for3 (formin For3): for3delta (deletion, cell growth assay) PMID:11696322
- klp6 (kinesin-8 family plus-end directed microtubule motor Klp6): klp6delta (deletion, microscopy) PMID:18799626; klp5N/klp6C (fusion_or_chimera, Not assayed or wild type, microscopy) PMID:18799626
- amo1 (nuclear rim protein Amo1): amo1delta (deletion, microscopy) PMID:15797925
